Organism: Drosophila melanogaster
Source: Alliance of Genome Resources curated wild-type expression

Genes expressed here (11):
- nub (nubbin): (embryonic stage, transcript expression) PMID:1881906; (embryonic stage 13, RNA in situ) PMID:1685891; 1 more
- dpp (decapentaplegic): (first instar larval stage, in situ reporter) PMID:1908769; (first instar larval stage, transcript expression) PMID:1908769
- amon (amontillado): (embryonic stage 17, northern) PMID:10436051
- Dll (Distal-less): (embryonic stage 16, in situ reporter) PMID:26472170; (embryonic stage 11, in situ reporter) PMID:26472170; 6 more
- sd (scalloped): (larval stage, in situ reporter) PMID:1547938; (larval stage, transcript expression) PMID:1547938
- Delta (delta): (embryonic stage, immunohistochemistry) PMID:8330521
- ct (cut): (embryonic stage, in situ reporter) PMID:7789769
- Optix (optix): (embryonic stage, RNA in situ) PMID:10381573
- ds (dachsous): (embryonic stage 16, in situ reporter) PMID:7601355
- Ama (Amalgam): (embryonic stage 16, protein expression) PMID:3141062
- pdm2 (POU domain protein 2): (embryonic stage 12, RNA in situ) PMID:1685891; (embryonic stage 13, RNA in situ) PMID:1685891; 1 more

Further genes annotated to more specific terms (8):
anox, Desi, Ir11a, Ir25a, Ir76b, lilli, Ret, Sap47

Structure: embryonic/larval labral segment sense organ
Any larval sense organ (FBbt:00002639) that is part of some labral segment (FBbt:00000008).
Identifier: FBbt:00002649
Synonyms: larval labral segment sense organ
Parent terms: is a embryonic/larval head sense organ; part of larval labral segment
Child terms with annotated genes: pharyngeal monoscolopidial chordotonal organ (1); dorsopharyngeal organ (2); dorsal pharyngeal sense organ (9)
